GO term: alpha-ketoglutarate transport
Species: Macaca mulatta
Database: Gene Ontology annotations
Description: The directed movement of alpha-ketoglutarate into, out of or within a cell, or between cells, by means of some agent such as a transporter or pore.
Identifier: GO:0015742
Synonyms: 2-oxoglutarate transport
Parent terms: is a dicarboxylic acid transport
Child terms with annotated genes: mitochondrial alpha-ketoglutarate transmembrane transport (1)
Aspect: biological process
Evidence codes: IBA biological aspect of ancestor; IEA electronic annotation; ISS sequence or structural similarity

Genes annotated directly (5):
- SLC13A2 (solute carrier family 13 member 2): involved in, IBA; IEA
- SLC13A5 (solute carrier family 13 member 5): involved in, IEA
- SLC22A6 (solute carrier family 22 member 6): involved in, IEA; ISS
- SLC22A7 (solute carrier family 22 member 7): involved in, IEA
- SLC25A11 (solute carrier family 25 member 11): involved in, IEA

Further genes annotated to more specific terms (1):
SLC25A21
